Organism: Homo sapiens
Source: GeneSigDB
Tissue: Colon
Study organism: Human
Platform: Custom cDNA Array
Source paper: PMID 15208663, SuppTable1a1

Genes (197):
EN2, GFUS, TRIM28, ME1, COL9A3, KRT23, APOL1, UBA2, NME2, TNFRSF6B, CDKN3, PABPC3, RPL10, RANGAP1, COL12A1, UHRF1, GPX2, PRPS2, PABPC1, ETV4, RRM2, SHMT2, KRT18, ABHD2, NCAPG2,
TCN1, PODXL, ANXA1, DKC1, SNRPB, RAE1, TOMM34, ECT2, SLC26A3, PPIL1, COL3A1, TOMM40, CXCL9, IL13RA2, ETS2, SMS, BID, SMOC1, HMGA1, PKM, CPNE7, HMGB1, SH3BP4, MCM3, CCT7,
ANXA5, POLD2, RPL35, UBE2C, TACSTD2, GTF2F2, RIPK2, TMED2, SF3B3, CXCL2, PBK, NEK6, COL4A1, COL1A2, KCTD5, NELFCD, PROSER1, NME1, H2AZ1, CKS2, GTF3A, GPR35, MRPL15, LEF1, CST4,
THY1, TRIP13, LCN2, RPL8, TGFBI, TRAP1, MMP7, PSMA3, STMN1, TIMM10, ANLN, IMPDH1, CCNB2, CSE1L, RFC3, DHCR7, ASPH, YAP1, MIF, CGREF1, TIMP1, CD44, CA9, RPS21, STAT1,
RPS7, APEX1, ADAM9, SOX9, CXCL3, GDF1, NQO1, EREG, RNF10, RRS1, SPP1, PPIB, RPL22L1, EML2, DPEP1, HSPA8, HMMR, PRDX4, ADRM1, CLN5, PRKDC, SLC7A1, XPOT, LRRC55, DNAJA1,
HSPE1, BST2, KLK10, KCNIP1, PLOD3, CCT6A, CDK1, TIMM13, ENC1, PLS3, MYO1B, MCM6, STC1, NUTF2, FRS3, SOX4, HSPA5, AGO2, SPARC, EIF4EBP1, PSMA2, CALU, WARS1, TKT, CLDN2,
SORD, PTMS, SNRPG, RANBP1, AXIN2, EIF2S2, DUSP4, LBR, SNRPD2, IFI30, TMEM9, SLC1A5, PTTG1, NEK2, BMP4, SSBP1, PAFAH1B3, CXCL10, CLDN1, PCNA, GGH, GSTP1, S100A9, INHBA, MMP1,
CCNA2, MCM7, BACE2, MMP11, GTF2IRD1, SQLE, SULF1, MRPL3, CCT3, RAD21, PSMB2, LDHB, S100P, PGK1, IFNW1, VSNL1, TVP23B, ASCL2, DTYMK, RP1-202I21.5, LIF, EIF5A

Signature: Colon_Kim04_285genes
Supplemental Table 1a. The list of up-regulated genes between colorectal carcinomas and normal mucosae Note. atumor/normal: average ratio of intensity of 17 carcinomas / average ration of intensity of 15 normal mucosae
